# Nijmegen breakage syndrome

Organism: Homo sapiens
Source: Rat Genome Database disease ontology annotations
Evidence codes: EXP inferred from experiment; IAGP association of genotype and phenotype; ISS sequence or structural similarity

A syndrome characterized by chromosomal instability, microcephaly, growth retardation, immunodeficiency, cellular hypersensitivity to X-rays, and predisposition to cancer that has material basis in homozygous or compound heterozygous mutation in NBN on chromosome 8q21.3.

Genes annotated directly (3):
- NBN (nibrin): EXP from CTD PMID:16521404; IAGP from ClinVar; IAGP from OMIM; 42 more
- ERCC6 (ERCC excision repair 6, chromatin remodeling factor): IAGP from ClinVar PMID:18414213
- GCK (glucokinase): IAGP from ClinVar PMID:14517956

Identifier: DOID:7400
Synonyms: ataxia-telangiectasia variant 1; ataxia-telangiectasia variant V1; At-V1; autosomal recessive nonsyndromal microcephaly with normal intelligence; Berlin Breakage Syndrome; Immunodeficiency, Microcephaly, And Chromosomal Instability
Parent terms: is a autosomal recessive disease; is a syndrome; is a DNA Repair-Deficiency Disorders
